GO term: regulation of skeletal muscle cell differentiation
Species: Bos taurus
Database: Gene Ontology annotations
Description: Any process that modulates the frequency, rate or extent of skeletal muscle cell differentiation.
Identifier: GO:2001014
Parent terms: is a regulation of cell differentiation
Regulates: regulates skeletal muscle cell differentiation
Child terms with annotated genes: regulation of skeletal muscle fiber differentiation (1); negative regulation of skeletal muscle cell differentiation (3); positive regulation of skeletal muscle cell differentiation (4)
Aspect: biological process
Evidence codes: IEA electronic annotation; ISS sequence or structural similarity

Genes annotated directly (3):
- DDX17 (DEAD-box helicase 17): involved in, IEA
- SIX1 (SIX homeobox 1): involved in, IEA
- UQCC2 (ubiquinol-cytochrome c reductase complex assembly factor 2): involved in, ISS

Further genes annotated to more specific terms (7):
- CYP26B1 (cytochrome P450 family 26 subfamily B member 1)
- EPHB1 (EPH receptor B1)
- GPC1 (glypican 1)
- KAT8 (lysine acetyltransferase 8)
- MEF2C (myocyte enhancer factor 2C)
- MYOCD (myocardin)
- SIX4 (SIX homeobox 4)
